# protein localization involved in auxin polar transport

Organism: Arabidopsis thaliana
Source: Gene Ontology annotations
Aspect: biological process
Evidence codes: IBA biological aspect of ancestor; IDA direct assay; IEA electronic annotation; IGI genetic interaction; IMP mutant phenotype

Any protein localization that is involved in auxin polar transport.

Genes annotated directly (24):
- AT3G25610 (ATPase E1-E2 type family protein / haloacid dehalogenase-like hydrolase family protein): acts upstream of or within, IGI with ACA.l, AT1G17500, ALA3, AT1G68710 PMID:32193204 | involved in, IEA
- SIC (hydroxyproline-rich glycoprotein family protein): acts upstream of or within, IGI with RCN1 PMID:26888284
- AT1G30690 (Sec14p-like phosphatidylinositol transfer family protein): acts upstream of or within, IGI with PATL2, AT1G30690, AT3G51670, AT4G09160 PMID:28687624 | involved in, IBA
- ALA3 (aminophospholipid ATPase 3): acts upstream of or within, IDA PMID:32193204; IGI with EDA10, GN PMID:32193204; IGI with ACA.l, AT1G17500, ALA3, AT1G68710 PMID:32193204
- AT4G09160 (SEC14 cytosolic factor family protein / phosphoglyceride transfer family protein): acts upstream of or within, IGI with PATL2, AT1G30690, AT3G51670, AT4G09160 PMID:28687624 | involved in, IBA; IEA
- EXO70A1 (exocyst subunit exo70 family protein A1): acts upstream of or within, IDA PMID:23163883
- AT1G72700 (ATPase E1-E2 type family protein / haloacid dehalogenase-like hydrolase family protein): acts upstream of or within, IGI with ACA.l, AT1G17500, ALA3, AT1G68710 PMID:32193204
- AT1G72160 (Sec14p-like phosphatidylinositol transfer family protein): involved in, IBA
- PATL1 (PATELLIN 1): involved in, IBA
- AT1G68710 (ATPase E1-E2 type family protein / haloacid dehalogenase-like hydrolase family protein): acts upstream of or within, IGI with ACA.l, AT1G17500, ALA3, AT1G68710 PMID:32193204 | involved in, IEA
- VAMP714 (vesicle-associated membrane protein 714): involved in, IMP PMID:33454983
- AT1G17500 (ATPase E1-E2 type family protein / haloacid dehalogenase-like hydrolase family protein): acts upstream of or within, IGI with ACA.l, AT1G17500, ALA3, AT1G68710 PMID:32193204
- PFD6 (prefoldin 6): acts upstream of or within, IMP PMID:29463731
- NPY3 (Phototropic-responsive NPH3 family protein): involved in, IMP PMID:24395791
- TWD1 (FKBP-type peptidyl-prolyl cis-trans isomerase family protein): involved in, IMP PMID:35512423
- ACA.l (autoinhibited Ca2+/ATPase II): acts upstream of or within, IGI with ACA.l, AT1G17500, ALA3, AT1G68710 PMID:32193204 | involved in, IEA
- NPY5 (Phototropic-responsive NPH3 family protein): involved in, IMP PMID:24395791
- PFD5 (prefoldin 5): acts upstream of or within, IMP PMID:29463731
- WRKY23 (WRKY DNA-binding protein 23): acts upstream of or within, IMP PMID:29377885
- AT1G26130 (ATPase E1-E2 type family protein / haloacid dehalogenase-like hydrolase family protein): involved in, IEA
- AT3G51670 (SEC14 cytosolic factor family protein / phosphoglyceride transfer family protein): acts upstream of or within, IGI with PATL2, AT1G30690, AT4G09160 PMID:28687624 | involved in, IBA; IEA
- ENP (Phototropic-responsive NPH3 family protein): involved in, IMP PMID:24395791
- PATL2 (PATELLIN 2): acts upstream of or within, IGI with PATL2, AT1G30690, AT3G51670, AT4G09160 PMID:28687624 | involved in, IBA
- NDP1 (Tetratricopeptide repeat (TPR)-like superfamily protein): acts upstream of or within, IMP PMID:26072661

Identifier: GO:1901703
Synonyms: establishment and maintenance of protein localization involved in auxin polar transport; protein localisation involved in auxin polar transport
Parent terms: is a intracellular protein localization; part of auxin polar transport
